Synaptic term: neurotransmitter biosynthetic process
Species: Homo sapiens
Database: SynGO expert annotations, shown on human orthologs
Identifier: GO:0042136
Parent terms: under metabolism

Genes annotated directly (2):
- GAD2 (glutamate decarboxylase 2): (Non-neuronal tissue, Over-expression, Enzyme assay) PMID 8336154
- GAD1 (glutamate decarboxylase 1): (Non-neuronal tissue, Over-expression, Enzyme assay) PMID 8336154
